# NEURODEVELOPMENTAL DISORDER WITH BEHAVIORAL ABNORMALITIES, ABSENT SPEECH, AND HYPOTONIA

Organism: Homo sapiens
Source: Rat Genome Database disease ontology annotations
Evidence codes: IAGP association of genotype and phenotype

An autosomal recessive disorder characterized by severely impaired intellectual and motor development, axial and peripheral hypotonia. Other features include poor overall growth, and joint hypermobility. Rare features include seizures, dystonia, spasticity, and nonspecific brain abnormalities.

Genes annotated directly (3):
- TCF3 (transcription factor 3): IAGP from ClinVar PMID:25741868
- NTNG2 (netrin G2): IAGP from ClinVar; IAGP from OMIM; IAGP from ClinVar PMID:25741868
- PAK1 (p21 (RAC1) activated kinase 1): IAGP from ClinVar PMID:25741868

Identifier: DOID:9006418
Synonyms: NEDBASH
Parent terms: is a Neurodevelopmental Disorders; is a Muscle Hypotonia; is a speech disorder
